Organism: Homo sapiens
Source: Probes & Drugs

Targets (17):
- ALDH1A1 (aldehyde dehydrogenase 1 family member A1): biochemical pActivity 5.05
- ALOX15 (arachidonate 15-lipoxygenase): biochemical pActivity 5.7
- APBA1 (amyloid beta precursor protein binding family A member 1): biochemical pActivity 4.66
- CACNA1B (calcium voltage-gated channel subunit alpha1 B): biochemical pActivity 4.66
- CASP1 (caspase 1): biochemical pActivity 4.4
- CASP7 (caspase 7): biochemical pActivity 4.5
- FBXO3 (F-box protein 3): biochemical pActivity 5.7
- FFP: biochemical pActivity 5.45
- FTL (ferritin light chain): biochemical pActivity 4.55
- HPGD (15-hydroxyprostaglandin dehydrogenase): biochemical pActivity 5.0
- HSD17B10 (hydroxysteroid 17-beta dehydrogenase 10): biochemical pActivity 5.15
- KMT2A (lysine methyltransferase 2A): biochemical pActivity 4.9
- MAPT (microtubule associated protein tau): biochemical pActivity 5.05
- MEN1 (menin 1): biochemical pActivity 4.9
- MPI (mannose phosphate isomerase): biochemical pActivity 5.37
- RORC (RAR related orphan receptor C): biochemical pActivity 4.9
- TGR: biochemical pActivity 5.2

Compound: PD229081
